Organism: Canis lupus familiaris
Source: Gene Ontology annotations
Aspect: molecular function
Evidence codes: IDA direct assay

Genes annotated directly (1):
- SLC5A3 (solute carrier family 5 member 3): enables, IDA (has input scyllo-inositol) PMID:7537337

Further genes annotated to more specific terms (9):
- AQP1 (aquaporin 1)
- AQP10 (aquaporin 10)
- AQP11 (aquaporin 11)
- AQP2 (aquaporin 2)
- AQP3 (aquaporin 3)
- AQP7 (aquaporin 7)
- AQP9 (aquaporin 9)
- SLC2A13 (solute carrier family 2 member 13)
- SLC5A11 (solute carrier family 5 member 11)

GO term: polyol transmembrane transporter activity
Enables the transfer of a polyol from one side of a membrane to the other. A polyol is any polyhydric alcohol.
Identifier: GO:0015166
Parent terms: is a transmembrane transporter activity
Child terms with annotated genes: myo-inositol transmembrane transporter activity (3); glycerol transmembrane transporter activity (7)
